Organism: Homo sapiens
Source: Harmonizome dataset DepMap CRISPR Gene Dependency
Set type: cell line
Association: gene-cell line associations by sensitivity of cell line to gene knockdown
Measurement: relative cell proliferation

Genes (451):
PRKACB, CLDN8, MTMR9, CNKSR1, CUL5, ARHGEF1, DNAJC24, JADE3, GPR83, GPR15LG, ACAA1, TNFSF14, SERPINC1, ARIH2, SIN3B, RNF115, CEP63, OR2J2, MITF, UBE2F, CRTC3, CAMSAP2, FMO1, LGALS12, MTMR6,
VWA3A, MTMR8, TGFB3, NOAZFP, PRKACA, NR2E1, FAM167B, EMSY, CRTC2, TFAP2A, ARHGAP1, FKBP4, FLAD1, GAL3ST1, AKNA, CDK13, MAP2K2, DOCK7, SGO2, MS4A8, MAP1LC3C, GPBP1, BLTP3A, UGT2B28, ALDH18A1,
WNT16, UNC5C, WSB2, KIF6, C2orf78, BOC, GZF1, GPBP1L1, TUBB3, DNAJC22, SKIL, SLC5A1, TRNP1, RPL10L, KIAA1958, RALY, C1QB, PAFAH1B2, TDRD1, CENPU, GAL3ST4, HIGD1A, TBC1D20, VDAC2, METTL8,
EIF2AK4, RP1, ATF7IP, LYZL4, PLAC8, LOXL3, DNAJC13, GALR3, VWA7, SLC25A22, EEA1, ZNF280B, HCRTR2, ERMN, PCNT, TMED3, PCYT2, ZDHHC16, FUS, BRAF, TMEM70, MCRIP1, ZW10, KHDC4, C2CD5,
AFTPH, TPSD1, HORMAD2, G3BP1, LIPE, ZC3H10, PKDCC, OR52B6, GPSM1, DISP3, ADAMTS2, NFAT5, COL8A1, OR1L1, RSRP1, PIGL, NAT8, CPAP, RBM24, ZNF80, ZNF205, LAMC3, USP16, GJB1, PCYOX1,
TINAGL1, ABCA6, TBC1D9, KRTAP9-8, PTP4A1, DNAJC2, ACP7, SOX10, RIPOR3, TWF2, ZBTB48, FAM53A, MFAP2, HES6, PAK2, PPIC, WDR37, RBM41, HPN, SIL1, PZP, CTDSPL2, RNF39, GDE1, ASNS,
DCPS, CENPO, AASDHPPT, MAPK1, FAHD1, TRPM1, RBIS, GLIS1, SELE, CCDC47, ITPK1, LRCH1, C19orf67, CCS, TMEM210, MALSU1, HPD, ASPM, KBTBD8, KIF21A, FRG1, KCNH7, SLC35A2, MSANTD2, CEP152,
ATP2A3, BBX, EMC8, TPBG, SELENOI, SEPHS1, EMC2, DPH2, TTLL5, FETUB, ATAD3B, COG5, SLC15A1, LBX2, LITAF, SLC25A10, MRPL13, OR4C11, ANO1, STEEP1, CEP85L, HPS6, PNMA1, TOMM70, MTERF3,
TRMT1, GCC2, NOSIP, C1orf115, QRICH1, PSPN, SMOC1, INAFM1, CARNMT1, ZNF414, TMEM170B, PET100, SELENOP, PTPRN2, DPYS, NBL1, CHLSN, KHSRP, NECAP1, RBM18, SPTLC2, ZDHHC18, MTARC1, SLF1, THEM5,
ZNF436, CFAP161, SPINK14, MYL12A, FGD3, TBC1D31, FH, GTPBP10, PAPPA2, GADD45GIP1, KIF15, PPP2R2A, MED23, ZEB2, SPECC1L, SMCP, ZWILCH, TUBA4A, CNBP, ARL8B, BBC3, RAB24, MBD6, TNRC6B, CEP295,
HIKESHI, KRTAP5-10, RAB1A, PARN, OTUD6B, PCDHB1, IFNLR1, CENPP, EEF1A2, AFAP1L1, BAG2, OTUD7A, CALM1, CCDC106, ST3GAL2, ALMS1, CEBPG, OR7G2, FBXO24, SCAF1, PSMF1, ADAT2, APOB, PSMD9, POLG2,
FASN, SDHA, OR2V1, SP3, HDGFL2, SPHK2, SEC14L5, STK40, TLDC2, S100A14, FOXO3B, NARS2, COL4A1, OR51I1, WRAP53, GATB, HSPA14, TSGA10, PLPP3, PATZ1, SPATA22, ELOA, MDFI, FZR1, SPRR4,
CHST15, POLG, BAG4, SLC36A2, GLMN, GPAT3, NDRG2, RNH1, RBM5, NSD2, SMR3A, TMC8, KLRC3, PAXIP1, RORB, CEP131, ACACA, CDCA3, MPHOSPH6, NMNAT1, PLA2G2F, ZNF577, DPH1, PRUNE1, LEO1,
CSMD2, SLC25A52, UBAP2L, MPND, RAB18, SLC38A2, PPM1G, GPANK1, CIP2A, PAN2, AKAP6, SLC6A6, MARCHF1, IPMK, FRG2B, CHD8, CYP3A7, PPIH, IER3, MAPRE1, MRPL40, ABRACL, FADS3, DPYD, ZFR,
CYB5B, COA6, RBMS1, GSTO1, GFM2, DLGAP5, ERV3-1, BRD1, RNF208, SCG5, PMVK, SLC6A1, PACS1, TRMT61A, ATRNL1, OXSM, GET4, UTP14A, DNAJC30, ACVR1C, BRWD1, SLC25A1, TSLIG3B, PINX1, ELAVL1,
RGS3, MIDEAS, MRPS17, NME6, SMCR8, VN1R4, TEDC1, SLC25A51, NT5C2, ZFP91, SLC25A34, PTDSS1, MMP15, CACNA1A, STAG2, ADI1, PEBP1, PRMT7, NTMT1, CHAMP1, CARNS1, CSPP1, RPIA, CYP3A4, VMA21,
DPY19L2, UBOX5, TOR4A, ZNF853, TRUB2, DENND11, MRPL20, PATL1, CDK20, PRCP, ZNF148, CC2D2A, NKX2-5, CMTR2, JTB, GREM2, OSR2, CTAG2, HIGD2A, SERPINA12, ALDH16A1, ZNF286A, VPS35L, SPOCD1, KIF7,
CCP110, TMEM242, CMTM4, ABHD3, PTRH2, NPDC1, MMGT1, HOXB3, SCFD2, SREK1, SLC31A1, UBE2B, MOG, HEATR3, L3MBTL2, PADI4, MYADML2, KLHL33, MRPS2, CRABP2, DARS2, ARMH3, RGS19, LPAR3, RBM45,
CLEC2D

Set: IGR1
Melanoma cell line (Cancer Dependency Map)
Link: https://depmap.org/portal/cell_line/ACH-000882
